follicular thyroid cancer cell line
Homo sapiens, Harmonizome dataset TISSUES Text-mining Tissue Protein Expression Evidence Scores

Set type: tissue
Association: protein-tissue associations from automated text-mining of biomedical literature
Measurement: association by text-mining

Genes (171):
TPCN1, SLC5A5, ADAT2, TSHR, RTN4IP1, PPRC1, TG, MRO, DEFB114, SSH3, MADD, SSH2, ADGRE5, PDE1C, BTG1, DIO1, MIR346, PAX8, DACT2, PTEN, RASIP1, TP53, CTDSPL, PCM1, AKT1,
TPO, MIR130B, SLC26A4, PAK6, MIR197, FLCN, CCND1, PRKACA, MMP2, SSH1, ENO1, KAT5, MIR191, CDH1, MTOR, KAT7, EIF2AK2, PDE1B, MMP9, RAB27B, PIK3CA, LDHA, ANXA5, BAX, TACC3,
AURKC, MYH10, INSL3, MIR100, TNFSF10, PLAU, NNMT, MIR183, RLN2, LDHB, TLN1, TXNRD2, FOXE1, HDAC9, THBS1, ESRRA, FGF17, CTSD, SHC1, LY6E, SNORA29, LGALS3, PRKCA, RXFP2, CHST14,
DPP7, DVL2, EGFR, HNRNPU, FN1, S100A4, SNED1, MIR31, VEGFA, CASP3, BUB1, FLNB, MAZ, NAA10, SCTR, RET, SEM1, TIMP1, PROC, APBB1, SLC7A5, PLCG2, CCN2, ADORA3, TFG,
TSG101, GABARAP, MMP3, KCNH2, HTRA2, PPP3R1, ESR1, ANXA6, COL18A1, CTSL, E2F1, ANPEP, FXYD5, RPSA, ATF2, BUB1B, TIMP4, NKX2-1, FLT1, MIR221, THRB, PRDX2, FZD1, NRP2, SIRT3,
FOXO3, NDRG1, MMP1, SDHB, RPS6KB1, PGC, MMP7, PPARG, MBTPS1, ENPP2, IL2RG, PTTG1, ID3, CEACAM1, BIRC2, FOSL1, GPER1, MAGEA3, IGF1, ZEB1, BIRC3, ADAM17, IL1B, MCM8, CSN2,
CDK6, GHSR, HDAC1, EPOR, S100A6, PKN1, TRAF3, CAV2, HNF4A, EPHA2, CORT, PTCH1, CDIPT, SLC2A1, TKT, CAV1, TGFB1, FGF7, MRPS7, PAK1, EPO
